Organism: Homo sapiens
Source: ChEA3 tissue library, lung
Content: genes co-expressed with the factor in samples of this tissue

Co-expressed genes (300):
ZNF527, ZNF506, GPALPP1, RP11-111M22.2, SLC36A2, CA5A, ZNF320, ZNF26, ZNF891, XKR4, MOGAT3, TRIM72, MYO15A, ZDHHC15, ZNF850, ZNF557, MTO1, HNRNPA1P54, PGBD4, NPFFR1, ZNF268, LYRM7, CRPPA, ABRAXAS1, ZNF713,
LLNLF-187D8.1, EFCAB11, ZNF483, METTL21A, SERPINA10, AP1M1, RBM22P2, ZBTB8B, HINFP, SPATA17, SLC3A1, RP11-307A17.2, DMAC2L, RPS6KA5, PIAS2, ZNF470, ZNF169, SLITRK5, PDZD7, OPA3, SLC25A45, ZNF426, DNASE1, NANOG, ZNF570,
FAM221A, SLC29A4, GRIN2B, TCEANC2, ZFP14, CHST6, CHST12, OPRD1, FBXO48, MGAT4C, NAALADL2, ZNF788P, ANKLE1, ZNF225, RNFT2, RP11-484L7.1, ZNF793, PDE6A, PDE11A, CACNA1E, PEX26, NPAP1, ZNF200, NIBAN3, TTC7B,
ZNF562, RBFOX3, MARVELD3, ZNF546, ZNF445, HYKK, ZNF493, YIPF4, SLC35E3, COMMD4, GTF2IP13, CDH8, PRKN, ZNF333, GYG2P1, GOLGA8R, CFAP92, PPARA, COL19A1, RP11-10O17.1, FEM1A, RILPL1, AC000367.1, P2RX5-TAX1BP3, KIR3DX1,
RPGRIP1L, XKR9, CATSPER2, C4orf36, CEP43, C15orf40, NKAP, MORN3, RGMA, KIN, ZNF716, PCDHB1, ZNF667, CNR2, NOX4, ZNF568, CTC-281F24.3, KLHL33, ZNHIT1, AC008132.13, SPP2, CCDC122, ZNF519, TRIM41, CRYBB2P1,
C2orf81, ACSM2B, RAD51D, TYRO3, SEPTIN14, ACSF3, ZNF70, XPNPEP3, GRIN2A, TRABD2A, FRRS1L, SH2D3A, SHC4, A1BG, ATP1A4, MCF2L2, ZKSCAN3, STK31, KCNJ3, GEMIN6, KCNB1, PKD1L2, SLC7A14, AP4S1, TMEM68,
ZNF785, NOS2P3, MMS22L, ZNF549, IRGQ, ZNF383, EYS, INO80C, CEP41, AC156455.2, SCART1, INTS6, OR7E94P, HAMP, CACNA1A, RP11-192H23.4, RP5-1000K24.2, ANKS4B, CYB5R5, TRIM73, GPLD1, SCIN, LGI1, TPH2, CCDC30,
ABCB9, ZNF670-ZNF695, RP11-308D16.2, CICP27, KCNMB1, FBXL20, OLA1P3, LINC02898, CATSPERG, GABPB2, ACSL6, GSG1, TCF23, ASB3, ABHD12B, RP11-526A4.1, KIF6, C3orf70, TMEM145, EFCAB3, ZNF8, KSR2, CTD-2521M24.4, FGF13, MYT1L,
ZNF273, SPMIP5, RP11-9J18.1, CYSLTR1, ALG11, SLC9A4, REDIC1, SFXN2, OR4A14P, TIMM50, DPY19L2P2, FAM124A, RDH16, PLEKHD1, FAM153B, ZNF234, ZNF556, MROH7, ATP6V0A2, FAAP24, TOGARAM2, RP11-74M13.4, CFAP107, GDPGP1, TRPM3,
RP11-15J10.8, WTIP, ZNF385C, ZNF778, C12orf60, ARSG, TTL, PCDHA4, SIAH3, LRCH3, L2HGDH, C5AR2, AL023806.1, AC008072.1, NEGR1, SRD5A1, LCLAT1, ACBD7, C4BPB, ACOT11, SLC2A5, GLIPR1L2, ACSM2A, RP1L1, ASPA,
RAD51C, CACNG8, LRRC57, TRIM59, LDHAL6CP, DUX4L26, ZC3H11D, CCDC90B, RP11-749H20.3, ZNG1E, LRTM3, AP3B2, GADL1, PLEKHA3, UTS2B, RP11-484L7.2, HERC2P8, ZNF37BP, C17orf75, SRGAP1, RP1-76C18.1, ABHD18, HTN1, CADPS, HERC2P5,
HTRA4, TAF8, LRRTM4, RP11-402K9.1, ADCY2, METTL2A, MYLK3, MTRFR, ATXN3, AL136097.1, BTBD9, AMER3, CYP1A2, UNC13C, MED9, RP11-153M7.3, TBC1D32, KCNC4, NME6, STXBP4, ANKS1B, CT476828.20, UNC80, DYNAP, FAM47E

Transcription factor: ZNF419 (zinc finger protein 419)
